Abnormal Sexual Interaction MP:0002566
Mus musculus, Enrichr library MGI Mammalian Phenotype Level 4 2024

Set type: genes associated with a phenotype
Resource: http://www.informatics.jax.org/

Genes (51):
- Egr1 (early growth response 1)
- Ebf2 (early B cell factor 2)
- Cyp19a1 (cytochrome P450, family 19, subfamily a, polypeptide 1)
- Rorb (RAR-related orphan receptor beta)
- Adcyap1 (adenylate cyclase activating polypeptide 1)
- Maoa (monoamine oxidase A)
- Kiss1r (KISS1 receptor)
- Csf1r (colony stimulating factor 1 receptor)
- Olfm1 (olfactomedin 1)
- Lhcgr (luteinizing hormone/choriogonadotropin receptor)
- Gusb (glucuronidase, beta)
- Esr2 (estrogen receptor 2 (beta))
- Reln (reelin)
- Lama2 (laminin, alpha 2)
- Foxb1 (forkhead box B1)
- Tkt (transketolase)
- Shank2 (SH3 and multiple ankyrin repeat domains 2)
- Kcnn2 (potassium intermediate/small conductance calcium-activated channel, subfamily N, member 2)
- Cacna2d2 (calcium channel, voltage-dependent, alpha 2/delta subunit 2)
- Rora (RAR-related orphan receptor alpha)
- Trpc2 (transient receptor potential cation channel, subfamily C, member 2)
- Grid2 (glutamate receptor, ionotropic, delta 2)
- Kcna1 (potassium voltage-gated channel, shaker-related subfamily, member 1)
- Grm1 (glutamate receptor, metabotropic 1)
- Lgi4 (leucine-rich repeat LGI family, member 4)
- Jund (jun D proto-oncogene, AP-1 transcription factor subunit)
- Dll3 (delta like canonical Notch ligand 3)
- Shank3 (SH3 and multiple ankyrin repeat domains 3)
- Cplx1 (complexin 1)
- Mapt (microtubule-associated protein tau)
- Kirrel3 (kirre like nephrin family adhesion molecule 3)
- Hnf1a (HNF1 homeobox A)
- Grm7 (glutamate receptor, metabotropic 7)
- Gria1 (glutamate receptor, ionotropic, AMPA1 (alpha 1))
- Sox1 (SRY (sex determining region Y)-box 1)
- Ccdc28b (coiled coil domain containing 28B)
- Afp (alpha fetoprotein)
- Crtc1 (CREB regulated transcription coactivator 1)
- Pmp22 (peripheral myelin protein 22)
- Hmga2 (high mobility group AT-hook 2)
- Lmtk3 (lemur tyrosine kinase 3)
- Cyp17a1 (cytochrome P450, family 17, subfamily a, polypeptide 1)
- Dlx5 (distal-less homeobox 5)
- Arhgap10 (Rho GTPase activating protein 10)
- Iqsec2 (IQ motif and Sec7 domain 2)
- Adamtsl2 (ADAMTS-like 2)
- Chrm2 (cholinergic receptor, muscarinic 2, cardiac)
- Etv5 (ets variant 5)
- Hexb (hexosaminidase B)
- Pgr (progesterone receptor)
- Vegfa (vascular endothelial growth factor A)
